PD229164
Homo sapiens, Probes & Drugs

Targets (6):
- TGR: biochemical pActivity 4.9
- FBXO3 (F-box protein 3): biochemical pActivity 4.85
- KMT2A (lysine methyltransferase 2A): biochemical pActivity 4.35
- MAPT (microtubule associated protein tau): biochemical pActivity 4.45
- PTPN11 (protein tyrosine phosphatase non-receptor type 11): biochemical pActivity 6.5
- AMPC: biochemical pActivity 5.8
